GO term: signaling receptor binding
Species: Xenopus laevis
Database: Gene Ontology annotations
Description: Binding to one or more specific sites on a receptor molecule, a macromolecule that undergoes combination with a hormone, neurotransmitter, drug or intracellular messenger to initiate a change in cell function.
Identifier: GO:0005102
Parent terms: is a protein binding
Child terms with annotated genes: G protein-coupled receptor binding (51); Notch binding (6); patched binding (4); cytokine receptor binding (72); insulin receptor binding (6); insulin-like growth factor receptor binding (3); ErbB-2 class receptor binding (1); integrin binding (12); semaphorin receptor binding (30); receptor tyrosine kinase binding (8); acetylcholine receptor binding (2); receptor serine/threonine kinase binding (1); glutamate receptor binding (5); Toll-like receptor binding (1); neuropilin binding (1); neurexin family protein binding (6); MHC protein binding (3); CD4 receptor binding (1); ErbB-3 class receptor binding (2); ephrin receptor binding (10); hormone receptor binding (8); lipoprotein particle receptor binding (2); growth factor receptor binding (12)
Aspect: molecular function
Evidence codes: IEA electronic annotation; IPI physical interaction

Genes annotated directly (1):
- c-answer.L (cold-blooded animal-specific wound epithelium receptor-binding protein L homeolog): enables, IPI with p2ry1.L (has input p2ry1.L) PMID:31644900

Genes annotated directly: enables, IEA (100):
agrp.L, agrp.S, bbs1.L, bdnf.L, bdnf.S, calm1.L, ccn3.L, ccn3.S, ccn4.L, dnaja3.L, dnaja3.S, fbn1.L, fbn1.S, fga.L, fga.S, fgb.L, fgb.S, fgg.L, fgg.S, gba1.L, gdf11.L, hcst.S, irs1.S, itprid2.L, itprid2.S,
jak2.L, lama4.L, lama5.L, lif.L, map3k7.L, map3k7.S, mstn.L, mstn.S, ngf.L, ngf.S, nrg1.L, nrip1.L, nrip1.S, ntf3.L, ntf3.S, ntf4.L, pla2g1b.L, pla2g1bl.L, qrfp.S, rarres2.L, rasa1.L, rasa1.S, rspo1.L, rspo1.S, rspo3.L,
sema3c.L, sema3c.S, sema3f.L, sema3f.S, sema4d.L, slit2.S, tgfa.L, tgfa.S, tnfsf10.L, tnfsf10.S, tnfsf10l.L, ucn3.L, ucn3.S, wnt1.L, wnt1.S, wnt10a.L, wnt10a.S, wnt10b.L, wnt10b.S, wnt11.L, wnt11.S, wnt11b.L, wnt16.L, wnt16.S, wnt2.L,
wnt2b.L, wnt2b.S, wnt3.L, wnt3a.L, wnt3a.S, wnt4.L, wnt4.S, wnt5a.L, wnt5a.S, wnt5b.L, wnt5b.S, wnt6.L, wnt6.S, wnt7a.S, wnt7b.L, wnt7b.S, wnt7c.L, wnt8a.L, wnt8a.S, wnt8b.L, wnt8b.S, wnt9a.L, wnt9a.S, XB22065625.L, XB5893022.L

Further genes annotated to more specific terms (183):
abl1.S, ada2.L, alkal1.L, alkal2.L, alkal2.S, apln.S, arhgef1.S, artn.L, artn.S, ccl20.L, ccl4.L, ccl5.L, ccnb1.2.S, cd40lg.L, cd74.L, cd74.S, cd9.S, cdk5.L, clcf1.L, cxcl10.L, cxcl10.S, cxcl12.L, cxcl12.S, cxcl13.L, cxcl14.L,
cxcl2.S, cxcl8a.2.L, cxcl8a.2.S, cxcl8a.L, cxcl8a.S, cxcl8b.2.L, cxcl8b.S, dhh.L, dhh.S, dvl2.L, eda.L, eda.S, efna1.L, efna1.S, efna3.L, efna4.L, efna5.L, efna5.S, efnb1.L, efnb2.L, efnb2.S, elapor2.L, epo.L, epo.S, faslg.L,
faslg.S, fgf1.L, fgf2.L, galnt11.L, galnt11.S, gdnf.L, gdnf.S, gh2.S, gna11.L, gna11.S, gna13.L, gna13.S, gna14.L, gna14.S, gnai1.S, gnaq.L, gnaq.S, grb2.L, grb2.S, homer1.L, homer1.S, homer2.L, homer2.S, homer3.L, ifn3.S,
ifng.L, ifng.S, igf2.L, igf2.S, ihh.S, il15.S, il1b.S, il21.S, il34.L, il34.S, irs1.L, irs2.L, irs4.L, irs4.S, jag1.L, jag1.S, jag2.L, jag2.S, jak1.L, jak1.S, kitlg.L, kitlg.S, lefty1.L, lefty1.S, lrpap1.L,
lta.L, lta.S, ltb.S, mst1.S, ndp.L, ndp.S, nisch.S, nlgn2.L, nlgn2.S, nlgn3.L, nlgn3.S, nlgn4x.L, nlgn4x.S, nmu.L, nmu.S, npb.L, npffr2.L, npffr2.S, npnt.L, npnt.S, pik3r1.S, psmc5.S, rapsn.L, rapsn.S, reln.L,
ryk.S, sdc4.L, sdc4.S, sema3a.L, sema3a.S, sema3b.L, sema3b.S, sema3d.L, sema3d.S, sema3e.S, sema3fl.L, sema3fl.S, sema4a.S, sema4b.L, sema4b.S, sema4c.L, sema4c.S, sema4d.S, sema4g.L, sema4g.S, sema5b.L, sema5b.S, sema6a.L, sema6a.S, sema6b.L,
sema6b.S, sema6c.L, sema6c.S, spg21.S, svep1.L, tap2.L, tgfb1.L, tgfb1.S, tgfb2.L, tgfb2.S, thy1.L, tnf.L, tnf.S, tnfsf11.S, tnfsf13b.L, tnfsf15.L, tnfsf15.S, traf2.L, traf2.S, traf3.L, traf3.S, traf4.L, traf5.L, traf6.L, traf6.S,
tyk2.L, unc93b1.L, vegfc.L, vegfc.S, vegfd.L, vps35.L, vps35.S, XB22061511.L
